Organism: Bos taurus
Source: Gene Ontology annotations
Aspect: cellular component
Evidence codes: IEA electronic annotation

Genes annotated directly (2):
- LAMA5 (laminin subunit alpha 5): part of, IEA
- LAMB2 (laminin, beta 2 (laminin S)): part of, IEA

GO term: laminin-521 trimer
A laminin complex composed of alpha5, beta2 and gamma1 polypeptide chains.
Identifier: GO:0043260
Synonyms: laminin-11 complex; laminin-521 complex
Parent terms: is a laminin trimer
